Organism: Homo sapiens
Source: Enrichr library Rummagene kinases
Set type: gene sets mined from supplementary tables of open-access papers
Resource: https://rummagene.com/

Genes (23):
BAD, CDC37, COL5A1, CRTC2, FGF7, FOXO3, GNB5, HSP90AB1, HSP90AB3P, IL6R, ITGA5, JAK3, LAMB3, LPAR6, MYB, PDGFRA, PHLPP2, PPP2CB, PPP2R5E, PTEN, RPS6KB2, TSC1, YWHAQ

Gene set: PMC7848376-SCT3-10-251-s003.docx-3-PI3K-AKT SIGNALING PATHWAY TARGET GENES N 209 3 AKT1
Study: PMC7848376
